Organism: Gallus gallus
Source: Gene Ontology annotations
Aspect: biological process
Evidence codes: IEA electronic annotation

Genes annotated directly (1):
- ECE1: involved in, IEA

GO term: endothelin maturation
The process leading to the attainment of the full functional capacity of endothelin by conversion of Big-endothelin substrate into mature endothelin.
Identifier: GO:0034959
Parent terms: is a peptide hormone processing; part of regulation of systemic arterial blood pressure by endothelin
